Organism: Bos taurus
Source: Gene Ontology annotations
Aspect: molecular function
Evidence codes: IEA electronic annotation

Genes annotated directly (1):
- B3GLCT (beta 3-glucosyltransferase): enables, IEA

GO term: O-fucosylpeptide 3-beta-glucosyltransferase activity
Catalysis of the transfer of a alpha-D-glucose residue from UDP-alpha-D-glucose to the fucose residue of a fucosylated protein acceptor.
Identifier: GO:0160265
Parent terms: is a UDP-glucosyltransferase activity
